microtubule sliding
Candidozyma auris, Gene Ontology annotations

The movement of one microtubule along another microtubule.

Identifier: GO:0051012
Synonyms: microtubule translocation
Parent terms: is a microtubule-based movement
Child terms with annotated genes: minus-end directed microtubule sliding (1); plus-end directed microtubule sliding (1)
Aspect: biological process
Evidence codes: IEA electronic annotation

Genes annotated directly (1):
- B9J08_003034: acts upstream of or within, IEA
